Set: Endoplasmic reticulum tubular network
Species: Homo sapiens
Database: Enrichr library Jensen COMPARTMENTS
Set type: proteins located in a subcellular compartment
Resource: http://compartments.jensenlab.org/

Genes (16):
RAB3GAP1, ARV1, SPAST, RAB18, ATL1, REEP5, ZFYVE27, RAB10, KPNB1, PARP16, ATL3, ASPH, REEP1, STIM1, LNPK, STIMATE
